# ELK4 (ETS transcription factor ELK4)

Organism: Homo sapiens
Source: UniBind robust binding sites
Method: ChIP-seq peaks with a well-placed motif match, within 1000 bases of a transcription start site; from most of the collection's experiments

Genes with a site, most supported first (1663):
MCL1, LOC107985203, ZNF687, ZNF687-AS1, TAF3, CCT2, MIR3913-1, MIR3913-2, ZFHX3-AS1, LINC01572, ENSG00000288906, ECH1, BCL2L12, IRF3, SF3B6, FAM228B, SEPTIN10, SOWAHC, RPL32, SFT2D1, LOC100289495, DBNL, ENSG00000288746, WASL, WASL-DT,
SECISBP2, MORN1, RER1, DNAI4, MIER1, ENSG00000289394, DR1, ENSG00000223745, PSRC1, LYSMD1, ENSG00000163156, RPS27, FLAD1, MINDY3, GLRX3, ZNF408, ARHGAP1, CLP1, KDM5A, CCDC77, ZNF384, ENSG00000289303, TMBIM6, CORO1C, COG3,
TM9SF2, ING1, KLHDC2, ATP6V1D, EIF2S1, SLC39A9, ERH, ENSG00000259687, AP3B2, TM2D3, ENSG00000289028, TRAF7, SNORD60, SNHG19, ENSG00000281010, CEP20, RFWD3, TMPOP2, MAP3K14, SEC14L1, SNHG20, SCARNA16, MIR6516, P4HB, MYL12B,
MYL12-AS1, SNRPD1, ELP2, SLC39A6, ENSG00000288917, ARHGEF18, ENSG00000267852, RAB11B, MIR4999, RAB11B-AS1, C19orf44, CALR3, CHERP, AC008764.6, TMEM38A, SMIM7, ENSG00000268790, MVB12A, AC010319.3, DPY19L3, DPY19L3-DT, LSR, ALKBH6, ENSG00000248101, LOC101927572,
PSMD8, SHKBP1, MEGF8, NR1H2, MYADM, ENSG00000228323, LENG8, LENG8-AS1, ZNF256, EIF2AK3, EIF2AK3-DT, STAT1, CHPF, TMEM198, ASB1, AC016999.1, CAPN10, CAPN10-DT, SNRPB, RALY, RALY-AS1, EIF3D, ATF4, RPS19BP1, MIR1281,
MCAT, SYCE3, MTMR14, TADA3, ARPC4, ARPC4-TTLL3, SLC4A7, ULK4, IP6K2, RPL32P3, RUBCN, RNF4, BRD9, TRIP13, NSUN2, SRD5A1, RAD1, BRIX1, HOMER1, EGR1, ENSG00000289267, CSNK1A1, TRIM41, EXOC2, ENSG00000271727,
TPMT, KDM1B, ZNF165, AL121944.1, ENSG00000226314, RGL2, ENSG00000289100, INTS1, NUDT1, MRM2, ENSG00000286192, ACTB, FASTKD4, STYXL1, MDH2, TECPR1, PPP1R35, PPP1R35-AS1, DOCK4, ZNF277, ACTR3C, LRRC61, ENSG00000188707, UBXN8, OSGIN2,
ZNF696, ENSG00000272172, C8orf82, ZNF252P-AS1, ZNF252P, SAXO1, RRAGA, RPS6, STOML2, TEX10, ODF2, SURF6, SLC25A6, OFD1, TRAPPC2, MED14, ENSG00000234636, ENSG00000225880, LINC01128, ENSG00000230021, NOC2L, ACAP3, PUSL1, AURKAIP1, CCNL2,
MRPL20-AS1, MRPL20, CDK11B, FO704657.1, CDK11A, ENSG00000227775, GFOD3P, PARK7, CLCN6, MTHFR, ZBTB17, NECAP2, CROCCP2, MUL1, DDOST, LINC00339, LINC01635, ENSG00000289694, HNRNPR, ELOA, SYF2, AL031432.4, PIGV, STX12, AL020997.2,
RCC1, SNHG3, Y_RNA, SRSF4, PTP4A2, LOC128031832, S100PBP, YARS1, NCDN, KIAA0319L, AGO3, AL139286.2, ADPRS, SNIP1, YRDC, C1orf122, MTF1, NDUFS5, CAP1, ZMPSTE24, ENSG00000259943, EBNA1BP2, CFAP57, MIR6733, IPO13,
ENSG00000288573, DMAP1, NASP, ENSG00000289407, LRRC41, UQCRH, NRDC, CPT2, MAGOH, MAGOH-DT, PARS2, USP24, TM2D1, ITGB3BP, EFCAB7, BCL10, ENSG00000223653, TRMT13, SASS6, TAF13, SARS1, GNAI3, ENSG00000290117, RSBN1, AL137856.1,
NRAS, OTUD7B, CDC42SE1, MLLT11, VPS72, CRTC2, PYGO2, ENSG00000271380, SHC1, CKS1B, FDPS, SSR2, LOC105371729, SLC25A44, COPA, NCSTN, UFC1, NDUFS2, ENSG00000289141, AL592295.4, AL592295.5, BLZF1, NME7, FIRRM, METTL18,
SCYL3, ZBTB37, GAS5, TPR, ODR4, KIF14, SNRPE, PPP1R15B, ENSG00000288934, MDM4, RBBP5, SMYD2, PYCR2, ENSG00000255835, ACBD3, COQ8A, JMJD4, SNAP47, GUK1, IBA57, RAB4A, RAB4A-AS1, TSNAX, TSNAX-DT, TSNAX-DISC1,
ENSG00000287856, TOMM20, SNORA14B, RBM34, ENSG00000289114, TBCE, LOC124904559, B3GALNT2, SH3BP5L, MIR3124, WDR37, IDI1, GDI2, AL596094.1, FBH1, ANKRD16, PFKFB3, MEIG1, PTER, NSUN6, ARL5B, PDSS1, SELENOOLP, ENSG00000279212, ACBD5,
CSGALNACT2, CSGALNACT2-DT, HNRNPF, ZNF487, ZNF239, PARGP1, TIMM23, ENSG00000254929, TIMM23B-AGAP6, TIMM23B, PARG, CSTF2T, EGR2, AL133551.1, EIF4EBP2, ECD, FAM149B1, SEC24C, LOC124902453, ZSWIM8, ENSG00000272692, AC010997.5, MINPP1, MIR4678, ENSG00000286445,
NOC3L, ENTPD1-AS1, ZNF518A, AC021037.1, TM9SF3, CHUK, ENSG00000227492, HIF1AN, MRPL43, TWNK, NPM3, TRIM8, PDCD11, ATP5MK, SHOC2, BBIP1, ZDHHC6, VTI1A, SEC23IP, C10orf143, BET1L, RIC8A, PHRF1, RPLP2, TSSC4,
ARFIP2, TIMM10B, ENSG00000283977, TAF10, EIF3F, TRIM66, RPL27A, TMEM9B, ENSG00000254860, TMEM41B, SAAL1, ENSG00000255254, HPS5, GTF2H1, FANCF, SLC39A13, SLC39A13-AS1, PSMC3, KBTBD4, NDUFS3, TIMM10, SELENOH, ENSG00000254732, CPSF7, SDHAF2,
ENSG00000256591, TMEM258, FEN1, MIR611, B3GAT3, MARK2, OTUB1, PRDX5, TRMT112, SYVN1, KAT5, CFL1, BANF1, EIF1AD, PPP1CA, C11orf24, LOC105369363, CTTN, ENSG00000246889, ARAP1, STARD10, RPS3, SNORD15A, SERPINH1, INTS4,
CHORDC1, ENSG00000280367, PANX1, FUT4, NPAT, ATM, FDX1, BUD13, BUD13-DT, PCSK7, RNF214, MPZL3, UBE4A, VPS11, LOC124902769, DPAGT1, ENSG00000289124, HSPA8, AP000926.2, FERRY3, RAD51AP1, ING4, AC125494.1, COPS7A, AC125494.3,
ENSG00000288814, C12orf57, RNU7-1, U47924.2, M6PR, PYROXD1, RECQL, GOLT1B, CAPRIN2, LINC00941, AC010198.1, ALG10B, LETMD1, NR4A1, ATG101, HOXC9, SMUG1, BLOC1S1, ENSG00000258311, DNAJC14, TMEM198B, PYM1, MYL6B, SMARCC2, AC073896.4,
NABP2, TSPAN31, NUP107, LOC100507250, ATXN7L3B, AC025257.1, ACTR6, APPL2, AC078874.1, RIC8B, ENSG00000257545, KCTD10, UBE3B, GLTP, AC007834.1, ARPC3, ATXN2, ATXN2-AS, BRAP, ACAD10, RBM19, SPRING1, RNFT2, PRKAB1, PRKAB1-AS1,
BICDL1, GCN1, DYNLL1, SRSF9, ENSG00000286586, CFAP251, DIABLO, OGFOD2, ABCB9, ENSG00000256028, GTF2H3, EIF2B1, UBC, MIR5188, SFSWAP, PXMP2, POLE, ENSG00000256632, PGAM5, ZNF26, MICU2, RPL21, ENSG00000234772, ENSG00000275294, POMP,
ENSG00000289569, MRPS31, DIAPH3, PCDH9, DIS3, PIBF1, COMMD6, UCHL3, ENSG00000261553, NDFIP2, NDFIP2-AS1, MIR17HG, TGDS, ENSG00000280734, ENSG00000203441, PCCA, ENSG00000274605, CHAMP1, ENSG00000259130, SUPT16H, LOC107984643, METTL3, MRPL52, IPO4, AL136295.17,
TINF2, ENSG00000289979, SCFD1, PPP2R3C, PRORP, ENSG00000258790, TRAPPC6B, DNAAF2, AP5M1, EXOC5, ARID4A, PSMA3-AS1, PIGH, VTI1B, SRSF5, MIDEAS, COQ6, FAM161B, FCF1, AREL1, EIF2B2, ACYP1, TTLL5, ERG28, GPATCH2L,
AC016526.4, ALKBH1, SLIRP, GTF2A1, GTF2A1-AS1, SEL1L, TDP1, ENSG00000275198, GOLGA5, UBR7, GON7, WARS1, WDR25, ENSG00000279140, TEX22, RAD51, RAD51-AS1, CCNDBP1, AC068724.1, LOC124903478, GOLM2, ENSG00000289277, CCPG1, PIERCE2, RNU5A-1,
DPP8, RAB11A, HEXA, HEXA-AS1, ENSG00000260729, UBL7, UBL7-DT, ARID3B, CLK3, AC100835.1, COMMD4, SNUPN, FBXO22, CIB2, MTHFS, AC015871.7, ST20-MTHFS, ENSG00000288604, C15orf40, ENSG00000288850, TM6SF1, AC024270.5, ENSG00000259404, ENSG00000259609, ENSG00000291062,
ENSG00000176700, ENSG00000291159, SEC11A, MRPS11, MRPL46, DET1, ENSG00000173867, AP3S2, NGRN, ENSG00000275674, BLM, CRTC3-AS1, UNC45A, MEF2A, SNRPA1, SNRPA1-DT, JMJD8, ANTKMT, UQCC4, MAPK8IP3, MRPS34, EME2, NTHL1, TSC2, RNPS1,
ENSG00000260778, KCTD5, ENSG00000279901, PAQR4, ZNF174, ZSCAN32, NAA60, ZNF597, SLX4, ENSG00000288935, DNAAF8, ANKS3, ENSG00000140650, TMEM186, GSPT1, BFAR, KNOP1, IQCK, REXO5, ERI2, UBFD1, EARS2, NDUFAB1, PALB2, DCTN5,
XPO6, SH2B1, TUFM, AC133550.3, CD2BP2, ENSG00000260219, ZNF48, PHKG2, RNF40, CFAP119, STX4, ZNF668, ZNF646, ARMC5, AC026471.1, RUSF1, RUSF1-DT, USB1, ZNF319, SETD6, ENSG00000289004, E2F4, NUTF2, CENPT, NIP7,
COG8, DHX38, TXNL4B, ATMIN, ENSG00000260213, HSBP1, CDH13-AS2, ENSG00000288849, ZDHHC7, COX4I1, EMC8, FBXO31, MAP1LC3B, KLHDC4, ZC3H18, ENSG00000289151, APRT, OVCA2, AC090617.10, MNT, ZNF594, ZNF594-DT, DERL2, MIS12, TXNDC17,
KIAA0753, LOC122526780, PHF23, ELP5, CTDNEP1, ZBTB4, ENSG00000181222, EIF4A1, ENSG00000264772, WRAP53, TP53, CNTROB, TRAPPC1, ENSG00000214999, PER1, SCO1, ADPRM, COX10, COX10-DT, UBB, PEMT, AC020558.1, SMCR8, TOP3A, B9D1,
MAPK7, AKAP10, SUPT6H, SDF2, NEK8, TRAF4, AC010761.2, FAM222B, FLOT2, AC024267.6, GOSR1, SLFN11, PEX12, PIGW, MYO19, AATF, MIR4734, AC006449.6, CWC25, MIR4727, ERBB2, PGAP3, NKIRAS2, DNAJC7, STAT3,
MLX, VPS25, DHX8, TMEM101, EFTUD2, DNAAF19, GOSR2, ENSG00000261886, ENSG00000262633, LRRC46, MRPL10, SP2, ENSG00000264920, DLX4, MBTD1, UTP18, PCTP, MRPS23, SUPT4H1, CLTC, AC091271.1, VMP1, PTRH2, HEATR6, ENSG00000267416,
DCAF7, ENSG00000288894, CCDC47, DDX42, SMARCD2, POLG2, DDX5, CEP95, PSMD12, PRKAR1A, ATP5PD, KCTD2, RECQL5, SAP30BP, WBP2, MRPL38, ACOX1, TEN1, TEN1-CDK3, JMJD6, METTL23, PGS1, USP36, CANT1, ENDOV,
RNF213-AS1, SLC38A10, ACTG1, ENSG00000289182, CCDC137, OXLD1, HGS, ARL16, ANAPC11, ALYREF, ASPSCR1, FASN, CYBC1, AC132938.6, WDR45B, ENSG00000279613, ESCO1, RIOK3, TRAPPC8, AC009831.1, ZNF397, ZNF24, ARK2N, C18orf32, AC100778.3,
MIR1539, KDSR, KDSR-DT, VPS4B, CNDP2, ZNF407, ZNF407-AS1, TPGS1, ENSG00000266933, PTBP1, PLK5, AC027307.1, REXO1, AC012615.1, ADAT3, SCAMP4, TIMM13, CACTIN, APBA3, MRPL54, DAPK3, YJU2, ENSG00000280247, DPP9, CATSPERD,
LONP1, ZNF557, MBD3L3, XAB2, PET100, ENSG00000268400, ZNF414, ZNF558, MBD3L1, AC008734.2, ZNF317, ZNF121, ZNF561, ZNF561-AS1, ENSG00000196605, FBXL12, UBL5, PPAN, PPAN-P2RY11, EIF3G, DNMT1, ZNF791, ZNF490, IER2, C19orf53,
AC008686.1, PODNL1, DCAF15, ASF1B, ADGRL1-AS1, FAM32A, AP1M1, AC020911.3, MYO9B, HAUS8, USE1, OCEL1, DDA1, GTPBP3, MAP1S, PIK3R2, ENSG00000268173, ENSG00000269145, LSM4, KXD1, UBA52, ATP13A1, LINC00662, LINC02987, POP4,
URI1, UBA2, LOC124904695, TMEM147, TMEM147-AS1, COX6B1, PROSER3, ZNF529, ZNF529-AS1, ZNF875, PLEKHG2, RPS16, SUPT5H, RAB4B, ENSG00000171570, RPS19, ARHGEF1, ZNF45, ZNF155, ZNF226, AC138470.2, ZNF112, ERCC1, SYMPK, CCDC9,
AC008532.1, ODAD1, CYTH2, LOC105372430, SPHK2, RPL18, PRMT1, PNKP, CTU1, ZNF701, LENG1, MBOAT7, TSEN34, ZNF628, ENSG00000269859, U2AF2, EPN1, AC008735.2, ZNF787, ZFP28, ZFP28-DT, ZNF470, ZNF470-DT, ZNF549, LOC124904784,
ERVK3-1, ZNF497, ENSG00000252211, ENSG00000268230, ENSG00000269054, ZBTB45, ENSG00000267858, MZF1, RPL23AP79, ADI1, LOC124907725, RNASEH1, RNASEH1-DT, ENSG00000286905, ADAM17, ENSG00000271855, TAF1B, RRM2, RAD51AP2, SLC35F6, GTF3C2, GTF3C2-AS2, SLC30A6, SLC30A6-DT, NDUFAF7,
CEBPZ, SRSF7, GEMIN6, EML4, EML4-AS1, CFAP36, ACTR2, ENSG00000273763, MEIS1, EGR4, TPRKB, DGUOK, RTKN, MRPL53, AUP1, HTRA2, TGOLN2, ENSG00000290110, IMMT, AC009309.1, CHMP3, RPIA, TMEM127, CIAO1, KANSL3,
COX5B, UNC50, COA5, TSGA10, AC079447.1, C2orf15, MITD1, MRPL30, GCC2, POLR1B, CHCHD5, SLC35F5, TMEM185B, CLASP1, NIFK-AS1, SFT2D3, SAP130, UGGT1, ENSG00000289982, FAM168B, MCM6, STAM2, AC079790.2, NR4A2, METTL5,
HAT1, IFT70B, IFT70A, RBM45, ZC3H15, SF3B1, HSPE1, HSPD1, HSPE1-MOB4, BZW1, BZW1-AS1, NIF3L1, PPIL3, ORC2, ENSG00000183308, ABI2, RAPH1, XRCC5, RNF25, STK36, LOC124906119, STK16, GLB1L, STK11IP, MFF,
MFF-DT, TRIP12, FBXO36, ARMC9, ATG16L1, PER2, ENSG00000283635, ANKMY1, DUSP28, ATG4B, THAP4, DTYMK, ING5, RBCK1, STK35, PCED1A, VPS16, MRPS26, UBOX5, FASTKD5, ITPA, ENSG00000289494, TRMT6, MCM8, ENSG00000286235,
SNRPB2, AL034428.1, SEC23B, APMAP, AL035661.2, BCL2L1, PDRG1, XKR7, DYNLRB1, ENSG00000235214, EIF6, SCAND1, AAR2, MROH8, RPN2, MANBAL, SNHG17, SNHG11, SERINC3, YWHAB, AL008725.1, DNTTIP1, WFDC3, ACOT8, ZSWIM3,
PTPN1, PARD6B, DPM1, MOCS3, TPD52L2, ENSG00000268858, ENSG00000290226, MIR647, MIR1914, ATP5PF, GABPA, LTN1, USP16, AF129075.2, CFAP298, CFAP298-TCP10L, GART, SON, MORC3, AP000692.2, VPS26C, AP001412.1, TRAPPC10, MCM3AP, YBEY,
BCL2L13, ATP6V1E1, PEX26, AC016027.1, ENSG00000288683, HIRA, MRPL40, TANGO2, TRMT2A, RANBP1, MED15, YDJC, PPIL2, RSPH14, RAB36, Z99774.1, MIATNB, ENSG00000275942, ENSG00000276991, THOC5, ENSG00000100101, NOL12, ANKRD54, EIF3L, PICK1,
TOMM22, ENSG00000228274, TNRC6B, ENSG00000261202, EP300, POLDIP3, Z93241.1, RNU12, EFCAB6, EFCAB6-DT, TRMU, DENND6B, CHKB, CHKB-DT, THUMPD3, AC026191.1, SETD5, THUMPD3-AS1, CPNE9, XPC, LSM3, EAF1, METTL6, DPH3, OXNAD1,
ACAA1, KIF9, KLHL18, ELP6, SMARCC1, CCDC51, TMA7, QARS1, USP19, GPX1, APEH, HEMK1, GLYCTK, GLT8D1, SPCS1, ENSG00000174840, AC092418.2, ARF4, ENSG00000272146, CGGBP1, C3orf38, SENP7, PCNP, TIMMDC1, ENSG00000272662,
WDR5B, ENSG00000242531, WDR5B-DT, ISY1, ISY1-RAB43, ENSG00000288996, TOPBP1, ENSG00000291042, GMPS, ENSG00000240875, CCNL1, RNA5SP146, AC092944.1, RPL22L1, EIF5A2, AC061708.1, MAP3K13, OPA1, EEF1A1P23, PIGG, ZNF721, TMEM175, GAK, SLBP, BLOC1S4,
TBC1D14, SMIM14, SMIM14-DT, CEP135, EXOC1-AS1, POLR2B, UTP3, ANKRD17, ANKRD17-DT, G3BP2, HNRNPD, ENSG00000272677, SEC31A, PLAC8, HELQ, MRPS18C, PDLIM5, UBE2D3, ENSG00000246560, ENSG00000151611, TMEM184C, ENSG00000251298, RPS3A, ARFIP1, TIGD4,
PPID, AADAT, CDKN2AIP, SLC25A4, CYP4V2, FLJ38576, ENSG00000248925, PDCD6, PDCD6-AHRR, EXOC3, ENSG00000221990, CLPTM1L, ENSG00000286388, CCT5, ATPSCKMT, C5orf22, DROSHA, SKP2, LMBRD2, RPL37, RIMOC1, SMIM15, ENSG00000251279, SREK1, AC025442.1,
AK6, RAD17, TAF9, NSA2, GFM2, ANKRD31, XRCC4, TMEM167A, COX7C, CCNH, ENSG00000285190, GIN1, PPIP5K2, WDR36, AC008572.1, ATG12, AP3S1, RAPGEF6, CDKL3, SEC24A, SAR1B, ETF1, ENSG00000289155, HSPA9, PAIP2,
ANKHD1, ANKHD1-DT, ANKHD1-EIF4EBP3, APBB3, SLC35A4, WDR55, DIAPH1, ENSG00000228737, YIPF5, KCTD16, GRPEL2, ENSG00000285736, HMGXB3, TIGD6, RPS14, RBM22, CLINT1, UBLCP1, ENSG00000288764, WWC1, CPEB4, RAB24, PRELID1, LMAN2, RMND5B,
MGAT1, ENSG00000280161, RIPK1, ENSG00000272277, RIOK1, CAGE1, BLOC1S5, BLOC1S5-TXNDC5, PAK1IP1, C6orf52, NOL7, ENSG00000261071, H4C3, H2AC6, H2BC4, ENSG00000291336, H4C8, ENSG00000289447, ABT1, ZNF322, LINC00240, ENSG00000287966, ZNF184, AL021918.5, ZSCAN16,
ZKSCAN3, PPP1R11, TRIM39, HCG18, ENSG00000270604, PRR3, GNL1, ABCF1, ENSG00000290047, MRPS18B, PPP1R10, DDX39B, DDX39B-AS1, SNORD84, APOM, BAG6, CSNK2B, GPANK1, ENSG00000263020, VARS1, SKIC2, NELFE, LINC03219, ENSG00000289559, VPS52,
RPS18, PFDN6, WDR46, MIR6834, KIFC1, SNRPC, C6orf89, MTCH1, NFYA, OARD1, TOMM6, PEX6, KLHDC3, MEA1, MAD2L1BP, FBXO9, LOC128031835, COX7A2, CYB5R4, ORC3, RARS2, MAP3K7, NDUFAF4, SNX3, ENSG00000286562,
SERINC1, PKIB, ENSG00000279114, PEX7, HEBP2, ENSG00000215878, CCDC28A, CCDC28A-AS1, ABRACL, LTV1, SF3B5, KATNA1, MTRF1L, TMEM181, MRPL18, TCP1, ERMARD, DYNLT2, TBP, PSMG3, PSMG3-AS1, AP5Z1, ENSG00000235944, ENSG00000291099, AC004895.1,
ZDHHC4, RPA3, UMAD1, ENSG00000283549, GARS1, ENSG00000196295, LSM5, AVL9, HERPUD2, HERPUD2-AS1, PURB, AC004854.2, SEC61G, SEC61G-DT, CHCHD2, ENSG00000289015, TMEM248, TYW1B, ENSG00000225969, RFC2, ENSG00000242073, POM121C, PMS2P3, PHTF2, TMEM60,
ENSG00000105793, ENSG00000280440, PDAP1, BUD31, ZNF394, ZKSCAN5, ZNF655, ENSG00000272647, MCM7, AP4M1, LAMTOR4, ENSG00000288976, MOSPD3, ALKBH4, LRWD1, MIR5090, ORC5, CBLL1, CBLL1-AS1, TNPO3, TPI1P2, CYREN, AC083862.3, STMP1, MTPN,
LUC7L2, KDM7A, KDM7A-DT, TPK1, CHPF2, NOM1, MTMR9, AF131216.4, FDFT1, AC069185.1, TUSC3, PCM1, CCAR2, TRIM35, PTK2B, CCDC25, RNU6-1276P, EXTL3, EXTL3-AS1, MAK16, RAB11FIP1, GOLGA7, THAP1, ENSG00000286837, MCM4,
PRKDC, RB1CC1, ENSG00000288818, RPS20, SNORD54, ENSG00000253603, RRS1, RRS1-DT, ENSG00000285655, PEX2, ENSG00000288756, RNU6-925P, VIRMA, VIRMA-DT, SLC25A32, DCAF13, EIF3H, UTP23, AC037486.1, NDUFB9, TATDN1, CHRAC1, MINCR, ZNF623, EXOSC4,
AC109322.1, ENSG00000290230, ZNF251, ZNF7, COMMD5, DMAC1, CHMP5, BAG1, NFX1, NOL6, ENSG00000288586, GBA2, RGP1, EXOSC3, C9orf40, ENSG00000203321, TUT7, CKS2, IPPK, ERCC6L2-AS1, ERCC6L2, TSTD2, NCBP1, ERP44, INVS,
INIP, ZFP37, ALAD, FBXW2, B3GALT9, ARPC5L, ENSG00000289285, ZBTB43, CDK9, MIR3960, MIR2861, PTGES2, PTGES2-DT, GOLGA2, SWI5, URM1, GLE1, LRRC8A, KYAT1, ASB6, TOR1A, C9orf78, USP20, FUBP3, REXO4,
RNU6ATAC, DNLZ, SNAPC4, SEC16A, C9orf163, TMEM203, NDOR1, GEMIN8, AP1S2, SYAP1, RBBP7, EIF2S3, CXorf38, USP11, RBM3, AC115618.1, OTUD5, RNU6-722P, ENSG00000288908, KIF4A, PDZD11, PGK1, ATP7A, ENSG00000248503, MORF4L2,
ENSG00000231154, SLC25A53, NXT2, WDR44, RNF113A, NDUFA1, UTP14A, RTL8C, HCFC1, FAM3A, G6PD, IKBKG, FUNDC2
